Ferguson-Smith tumor
Rattus norvegicus, Rat Genome Database disease ontology annotations

Identifier: DOID:5585
Synonyms: epithelioma, self-healing squamous, 1; ESS1; familial keratoacanthoma; Ferguson-Smith type epithelioma; MSSE; multiple self-healing epithelioma of Ferguson-Smith
Parent terms: is a keratoacanthoma
Evidence codes: ISO sequence orthology

Genes annotated directly (1):
- Tgfbr1 (transforming growth factor, beta receptor 1): ISO from OMIM; ISO from ClinVar PMID:10025408; ISO from CTD PMID:21358634
